Organism: Danio rerio
Source: Gene Ontology annotations
Aspect: biological process
Evidence codes: IBA biological aspect of ancestor; IEA electronic annotation; ISS sequence or structural similarity

Genes annotated directly (3):
- agpat9l (1-acylglycerol-3-phosphate O-acyltransferase 9, like): involved in, ISS; IEA
- gpat3 (glycerol-3-phosphate acyltransferase 3): involved in, ISS; IEA
- dgat2 (diacylglycerol O-acyltransferase 2): involved in, ISS; IBA; IEA

Genes annotated directly: involved in, IBA (4):
mogat2, lpin1b, lpin2, gpam

GO term: triglyceride biosynthetic process
The chemical reactions and pathways resulting in the formation of a triglyceride, any triester of glycerol.
Identifier: GO:0019432
Synonyms: triacylglycerol biosynthesis; triacylglycerol biosynthetic process; triglyceride anabolism; triglyceride biosynthesis; triglyceride formation; triglyceride synthesis
Parent terms: is a triglyceride metabolic process; is a acylglycerol biosynthetic process
